PD177916
Homo sapiens, Probes & Drugs

Targets (4):
- FNTA (farnesyltransferase, CAAX box, subunit alpha): biochemical pActivity 6.41
- FNTB (farnesyltransferase, CAAX box, subunit beta): biochemical pActivity 10.7; cellular pActivity 9.67
- KCNH2 (potassium voltage-gated channel subfamily H member 2): biochemical pActivity 5.16
- PGGT1B (protein geranylgeranyltransferase type I subunit beta): biochemical pActivity 6.41
